Relations of Homo sapiens PIH1D1 in curated interaction databases, through Pathway Commons

PIH1D1 interacts with AAMDC (BioGRID) [PMID 28515276]; AARS1 (BioGRID) [PMID 28515276]; ABCF1 (BioGRID) [PMID 28515276]; ABCF2 (BioGRID) [PMID 28515276]; ACACA (BioGRID) [PMID 28515276]; ACLY (BioGRID) [PMID 28515276]; ACTA1 (BioGRID) [PMID 28515276]; ACTB (BioGRID) [PMID 28515276]; ACTBL2 (BioGRID) [PMID 28515276]; ACTL8 (BioGRID) [PMID 28515276]; ACTN1 (BioGRID) [PMID 28515276]; ACTR1A (BioGRID) [PMID 34079125]; ACTR2 (BioGRID) [PMID 34079125]; ACTR5 (BioGRID) [PMID 28515276]; ADI1 (BioGRID) [PMID 28515276]; AGBL4 (BioGRID) [PMID 36674791]; AGL (BioGRID) [PMID 28515276]; AHCY (BioGRID) [PMID 28515276]; AHNAK (BioGRID) [PMID 28515276]; AIFM1 (BioGRID) [PMID 28515276]; AIMP1 (BioGRID) [PMID 28515276]; AIMP2 (BioGRID) [PMID 28515276]; ALDH18A1 (BioGRID) [PMID 28515276]; ALDOA (BioGRID) [PMID 28515276]; AMPD2 (BioGRID) [PMID 28515276].
PIH1D1 interacts with ANP32B (BioGRID) [PMID 28515276]; ANXA2 (BioGRID) [PMID 28515276]; APEX1 (BioGRID) [PMID 28986522]; ARF4 (BioGRID) [PMID 28515276]; ARFRP1 (BioGRID) [PMID 35844135]; ARPC3 (BioGRID) [PMID 28515276]; ASB7 (IntAct/BioGRID) [PMID 28514442, 33961781]; ATF1 (BioGRID) [PMID 28515276]; ATP1A1 (BioGRID) [PMID 28515276]; ATP5F1A (BioGRID) [PMID 28515276]; ATP5F1B (BioGRID) [PMID 28515276]; ATP5PO (BioGRID) [PMID 28515276]; ATP6V1A (BioGRID) [PMID 28515276]; AURKB (BioGRID) [PMID 31586073]; BASP1 (BioGRID) [PMID 28515276]; BCAR1 (BioGRID) [PMID 33001583]; BICD2 (BioGRID) [PMID 28718761]; BIRC6 (BioGRID) [PMID 28515276]; BOLA2 (BioGRID) [PMID 28515276]; BOLA2B (BioGRID) [PMID 28515276]; BUB3 (BioGRID) [PMID 28515276]; BYSL (IntAct/BioGRID) [PMID 32296183]; C1QBP (BioGRID) [PMID 28515276]; C7orf50 (BioGRID) [PMID 28515276]; CA4 (IntAct/BioGRID) [PMID 21988832].
PIH1D1 interacts with CACYBP (BioGRID) [PMID 28515276]; CAD (BioGRID) [PMID 28515276]; CALM1 (BioGRID) [PMID 28515276]; CALM2 (BioGRID) [PMID 28515276]; CALM3 (BioGRID) [PMID 28515276]; CAND1 (BioGRID) [PMID 28515276]; CANX (BioGRID) [PMID 28515276]; CAPNS1 (BioGRID) [PMID 28515276]; CAPRIN1 (BioGRID) [PMID 28515276]; CAPZA1 (BioGRID) [PMID 28515276]; CAPZB (BioGRID) [PMID 28515276]; CARMIL1 (BioGRID) [PMID 28515276]; CARS1 (BioGRID) [PMID 28515276]; CAST (BioGRID) [PMID 28515276]; CBR1 (BioGRID) [PMID 28515276]; CBS (BioGRID) [PMID 28515276]; CBX3 (BioGRID) [PMID 28515276]; CCDC88A (IntAct) [PMID 24656813]; CCT2 (BioGRID) [PMID 28515276]; CCT3 (BioGRID) [PMID 28515276]; CCT4 (BioGRID) [PMID 28515276]; CCT5 (BioGRID) [PMID 28515276]; CCT6A (BioGRID) [PMID 28515276]; CCT7 (BioGRID) [PMID 28515276]; CCT8 (BioGRID) [PMID 28515276].
PIH1D1 interacts with CDC42 (HPRD) [PMID 14676191]; CDCA7L (IntAct/BioGRID) [PMID 32296183]; CDK2 (BioGRID) [PMID 28515276]; CFL1 (BioGRID) [PMID 28515276]; CFTR (IntAct) [PMID 36012204]; CKAP4 (BioGRID) [PMID 28515276]; CKMT1A (BioGRID) [PMID 28515276]; CKMT1B (BioGRID) [PMID 28515276]; CLTC (BioGRID) [PMID 28515276]; CLUH (BioGRID) [PMID 28515276]; CMBL (BioGRID) [PMID 28515276]; CNN2 (BioGRID) [PMID 28515276]; COASY (BioGRID) [PMID 28515276]; COIL (IntAct) [PMID 24656813]; COPA (BioGRID) [PMID 28515276]; COPB2 (BioGRID) [PMID 28515276]; CPS1 (BioGRID) [PMID 28515276]; CPT1A (BioGRID) [PMID 28515276]; CRBN (BioGRID) [PMID 26990986]; CRCP (BioGRID) [PMID 24981860]; CRKL (BioGRID) [PMID 28515276]; CSE1L (BioGRID) [PMID 28515276]; CSNK2A1 (BioGRID) [PMID 28515276]; CSNK2B (BioGRID) [PMID 28515276]; CSRP2 (BioGRID) [PMID 28515276].
PIH1D1 interacts with CSTB (BioGRID) [PMID 28515276]; CTH (BioGRID) [PMID 28515276]; CTPS1 (BioGRID) [PMID 28515276]; CTSD (BioGRID) [PMID 28515276]; CTSZ (BioGRID) [PMID 28515276]; CTTN (BioGRID) [PMID 28515276]; CYFIP1 (BioGRID) [PMID 28515276]; DAZAP1 (BioGRID) [PMID 28515276]; DCAF6 (IntAct/BioGRID) [PMID 26186194, 28514442, 33961781, 37689310]; DDB1 (BioGRID) [PMID 28515276]; DDX1 (BioGRID) [PMID 28515276]; DDX17 (BioGRID) [PMID 28515276]; DDX21 (BioGRID) [PMID 28515276]; DDX3X (BioGRID) [PMID 28515276]; DDX41 (BioGRID) [PMID 28515276]; DDX5 (BioGRID) [PMID 28515276]; DECR2 (BioGRID) [PMID 28515276]; DHX15 (BioGRID) [PMID 28515276]; DHX30 (BioGRID) [PMID 28515276]; DHX9 (BioGRID) [PMID 28515276]; DNAAF10 (IntAct/BioGRID) [PMID 21078300, 24981860, 26186194, 28514442, 28561026, 31738558 and 1 more]; DNAJA1 (BioGRID) [PMID 28515276]; DNAJC10 (BioGRID) [PMID 28515276]; DNAJC11 (BioGRID) [PMID 33957083]; DNPEP (BioGRID) [PMID 28515276].
PIH1D1 interacts with DOCK7 (IntAct/BioGRID) [PMID 26186194, 28514442, 33961781]; DSP (BioGRID) [PMID 28515276]; DSTN (BioGRID) [PMID 28515276]; DUSP23 (BioGRID) [PMID 28515276]; DUT (BioGRID) [PMID 28515276]; DYNC1H1 (BioGRID) [PMID 28515276]; DYNLL1 (BioGRID) [PMID 28515276]; EAF1 (IntAct/BioGRID) [PMID 32296183]; ECD (IntAct/BioGRID) [PMID 24656813, 26711270]; ECH1 (BioGRID) [PMID 28515276]; EEF1B2 (BioGRID) [PMID 28515276]; EEF1D (BioGRID) [PMID 28515276]; EEF1E1 (BioGRID) [PMID 28515276]; EEF1G (BioGRID) [PMID 28515276]; EEF2 (BioGRID) [PMID 28515276]; EFTUD2 (IntAct/BioGRID) [PMID 24656813, 28515276]; EIF2A (BioGRID) [PMID 28515276]; EIF2S1 (BioGRID) [PMID 28515276]; EIF3A (BioGRID) [PMID 28515276]; EIF3B (BioGRID) [PMID 28515276]; EIF3C (BioGRID) [PMID 28515276]; EIF3E (BioGRID) [PMID 28515276]; EIF3G (BioGRID) [PMID 28515276]; EIF4A1 (BioGRID) [PMID 28515276]; EIF4A3 (BioGRID) [PMID 28515276].
PIH1D1 interacts with EIF4E (BioGRID) [PMID 28515276]; EIF4E2 (BioGRID) [PMID 28515276]; EIF5A2 (BioGRID) [PMID 28515276]; EIF5B (IntAct/BioGRID) [PMID 24656813, 28515276]; EIF6 (BioGRID) [PMID 28515276]; ELOB (BioGRID) [PMID 28515276]; ELOC (BioGRID) [PMID 28515276]; ELP1 (BioGRID) [PMID 28515276]; ENAH (BioGRID) [PMID 28515276]; ENO1 (BioGRID) [PMID 28515276]; EPPK1 (BioGRID) [PMID 28515276]; EPRS1 (BioGRID) [PMID 28515276]; EWSR1 (BioGRID) [PMID 28515276]; EXOSC2 (BioGRID) [PMID 28515276]; EXOSC4 (BioGRID) [PMID 28515276]; EXOSC9 (BioGRID) [PMID 28515276]; EZR (BioGRID) [PMID 28515276]; FAM120C (BioGRID) [PMID 29395067]; FAM90A1 (IntAct/BioGRID) [PMID 32296183]; FARP1 (IntAct/BioGRID) [PMID 32296183]; FARSA (BioGRID) [PMID 28515276]; FASN (BioGRID) [PMID 28515276]; FBL (BioGRID) [PMID 17636026, 28515276]; FBXO22 (BioGRID) [PMID 28515276]; FGFR3 (IntAct/BioGRID) [PMID 35384245].
PIH1D1 interacts with FKBP5 (BioGRID) [PMID 35271311]; FLNA (BioGRID) [PMID 28515276]; FLNB (BioGRID) [PMID 28515276]; FLT4 (IntAct/BioGRID) [PMID 35384245]; FLYWCH2 (BioGRID) [PMID 28515276]; FN3KRP (BioGRID) [PMID 28515276]; FOXA1 (BioGRID) [PMID 30572598]; FUS (BioGRID) [PMID 28515276]; G3BP1 (BioGRID) [PMID 28515276]; GAGE2D (BioGRID) [PMID 28515276]; GAGE8 (BioGRID) [PMID 28515276]; GAPDH (BioGRID) [PMID 28515276]; GARS1 (BioGRID) [PMID 28515276]; GART (BioGRID) [PMID 28515276]; GCLM (BioGRID) [PMID 28515276]; GCN1 (BioGRID) [PMID 28515276]; GDA (BioGRID) [PMID 28515276]; GEM (IntAct/BioGRID) [PMID 32296183]; GEMIN5 (BioGRID) [PMID 28515276]; GFPT1 (BioGRID) [PMID 28515276]; GLG1 (BioGRID) [PMID 28515276]; GLOD4 (BioGRID) [PMID 28515276]; GMDS (BioGRID) [PMID 28515276]; GMPS (BioGRID) [PMID 28515276]; GNB1L (BioGRID) [PMID 28515276].
PIH1D1 interacts with GNL3 (BioGRID) [PMID 28515276]; GOLGA4 (BioGRID) [PMID 28515276]; GOLGB1 (BioGRID) [PMID 28515276]; GPN1 (IntAct/BioGRID) [PMID 17643375, 28514442, 28515276, 33961781]; GPN3 (IntAct/BioGRID) [PMID 26186194, 28514442, 28515276, 33961781]; GRB2 (BioGRID) [PMID 28515276]; GRK6 (IntAct/BioGRID) [PMID 32707033]; GRN (BioGRID) [PMID 28515276]; GSPT1 (BioGRID) [PMID 28515276]; GSPT2 (BioGRID) [PMID 28515276]; GSR (BioGRID) [PMID 28515276]; GSTM3 (BioGRID) [PMID 28515276]; GTF2I (BioGRID) [PMID 28515276]; H1-2 (BioGRID) [PMID 28515276]; H2AZ2 (BioGRID) [PMID 28515276]; H2BC26 (BioGRID) [PMID 28515276]; H3-4 (IntAct/BioGRID) [PMID 30021884]; H4C1 (BioGRID) [PMID 28515276]; H4C11 (BioGRID) [PMID 28515276]; H4C12 (BioGRID) [PMID 28515276]; H4C13 (BioGRID) [PMID 28515276]; H4C14 (BioGRID) [PMID 28515276]; H4C15 (BioGRID) [PMID 28515276]; H4C16 (BioGRID) [PMID 28515276]; H4C2 (BioGRID) [PMID 28515276].
PIH1D1 interacts with H4C3 (BioGRID) [PMID 28515276]; H4C4 (BioGRID) [PMID 28515276]; H4C5 (BioGRID) [PMID 28515276]; H4C6 (BioGRID) [PMID 28515276]; H4C8 (BioGRID) [PMID 28515276]; H4C9 (BioGRID) [PMID 28515276]; HADHA (BioGRID) [PMID 28515276]; HAGH (BioGRID) [PMID 28515276]; HCCS (BioGRID) [PMID 28515276]; HCFC1 (BioGRID) [PMID 28515276]; HDAC10 (BioGRID) [PMID 28515276]; HDAC6 (BioGRID) [PMID 28515276]; HDGF (BioGRID) [PMID 28515276]; HDHD3 (BioGRID) [PMID 28515276]; HDLBP (BioGRID) [PMID 28515276]; HIGD1A (BioGRID) [PMID 28515276]; HNF1A (BIND) [PMID 14988562]; HNF4A (BIND) [PMID 14988562]; HNRNPA1 (BioGRID) [PMID 28515276]; HNRNPA2B1 (BioGRID) [PMID 28515276]; HNRNPA3 (BioGRID) [PMID 28515276]; HNRNPAB (BioGRID) [PMID 28515276]; HNRNPC (BioGRID) [PMID 28515276]; HNRNPD (BioGRID) [PMID 28515276]; HNRNPF (BioGRID) [PMID 28515276].
PIH1D1 interacts with HNRNPH1 (BioGRID) [PMID 26760575, 28515276]; HNRNPK (BioGRID) [PMID 28515276]; HNRNPL (BioGRID) [PMID 28515276]; HNRNPM (BioGRID) [PMID 28515276]; HNRNPU (BioGRID) [PMID 28515276]; HNRNPUL1 (BioGRID) [PMID 28515276]; HOXA3 (BioGRID) [PMID 28515276]; HPRT1 (BioGRID) [PMID 28515276]; HSD17B10 (BioGRID) [PMID 28515276]; HSDL2 (BioGRID) [PMID 28515276]; HSP90AA1 (BioGRID) [PMID 19875381, 28515276]; HSP90AB1 (BioGRID) [PMID 28515276]; HSP90B1 (BioGRID) [PMID 28515276]; HSPA1A (BioGRID) [PMID 28515276]; HSPA1B (BioGRID) [PMID 28515276]; HSPA4 (BioGRID) [PMID 28515276]; HSPA4L (BioGRID) [PMID 28515276]; HSPA5 (BioGRID) [PMID 28515276]; HSPA6 (BioGRID) [PMID 28515276]; HSPA7 (BioGRID) [PMID 28515276]; HSPA8 (BioGRID) [PMID 28515276]; HSPA9 (BioGRID) [PMID 28515276]; HSPB1 (BioGRID) [PMID 28515276]; HSPBP1 (BioGRID) [PMID 28515276]; HSPD1 (BioGRID) [PMID 28515276].
PIH1D1 interacts with HSPH1 (BioGRID) [PMID 28515276]; HUWE1 (BioGRID) [PMID 28515276]; IAH1 (BioGRID) [PMID 28515276]; IARS1 (BioGRID) [PMID 28515276]; IBA57 (BioGRID) [PMID 28515276]; IDH3B (BioGRID) [PMID 28515276]; IFT122 (BioGRID) [PMID 26186194]; IGLL5 (BioGRID) [PMID 28515276]; ILF2 (BioGRID) [PMID 28515276]; ILF3 (BioGRID) [PMID 28515276]; IMMP1L (IntAct/BioGRID) [PMID 31617661]; IMMP2L (IntAct/BioGRID) [PMID 31617661]; IMMT (BioGRID) [PMID 28515276]; INTS3 (BioGRID) [PMID 28515276]; INTS7 (BioGRID) [PMID 28515276]; IPO5 (BioGRID) [PMID 28515276]; IPO7 (BioGRID) [PMID 28515276]; IQGAP1 (BioGRID) [PMID 28515276]; IRAK1 (IntAct/BioGRID) [PMID 32707033]; ISOC1 (BioGRID) [PMID 28515276]; ISOC2 (BioGRID) [PMID 28515276]; ITGB1 (BioGRID) [PMID 28515276]; JUP (BioGRID) [PMID 28515276]; KARS1 (BioGRID) [PMID 28515276]; KBTBD4 (BioGRID) [PMID 33417871].
PIH1D1 interacts with KHSRP (BioGRID) [PMID 28515276]; KMT2A (IntAct/BioGRID) [PMID 26186194, 28514442, 33961781]; KPNB1 (BioGRID) [PMID 28515276]; KRT1 (BioGRID) [PMID 28515276]; KRT10 (BioGRID) [PMID 28515276]; KRT14 (BioGRID) [PMID 28515276]; KRT18 (BioGRID) [PMID 28515276]; KRT2 (BioGRID) [PMID 28515276]; KRT4 (BioGRID) [PMID 28515276]; KRT5 (BioGRID) [PMID 28515276]; KRT8 (BioGRID) [PMID 28515276]; KRT9 (BioGRID) [PMID 28515276]; KSR2 (IntAct/BioGRID) [PMID 32707033]; LANCL1 (BioGRID) [PMID 28515276]; LANCL2 (BioGRID) [PMID 28515276]; LARP1 (BioGRID) [PMID 28515276]; LARS1 (BioGRID) [PMID 28515276]; LATS2 (IntAct/BioGRID) [PMID 32707033]; LCK (BioGRID) [PMID 34079125]; LDHA (BioGRID) [PMID 28515276]; LDHB (BioGRID) [PMID 28515276]; LDLR (BioGRID) [PMID 28515276]; LGALS1 (BioGRID) [PMID 28515276]; LMAN1 (BioGRID) [PMID 34079125]; LMNA (BioGRID) [PMID 28515276].
PIH1D1 interacts with LONP1 (BioGRID) [PMID 28515276]; LRCH3 (IntAct/BioGRID) [PMID 26186194, 28514442, 32296183, 33961781]; LRPPRC (BioGRID) [PMID 28515276]; LRRC40 (BioGRID) [PMID 28515276]; LRRC59 (BioGRID) [PMID 28515276]; LRRFIP1 (BioGRID) [PMID 28515276]; LUC7L2 (BioGRID) [PMID 28515276]; LYAR (BioGRID) [PMID 28515276]; LYPLA2 (BioGRID) [PMID 28515276]; LYSMD2 (BioGRID) [PMID 28515276]; MAP3K3 (IntAct) [PMID 14743216]; MAP4 (BioGRID) [PMID 28515276]; MAP4K1 (BioGRID) [PMID 32640226]; MAPK6 (IntAct/BioGRID) [PMID 21900206]; MARCKS (BioGRID) [PMID 28515276]; MARS1 (BioGRID) [PMID 28515276]; MAT2A (BioGRID) [PMID 28515276]; MAT2B (BioGRID) [PMID 28515276]; MATR3 (BioGRID) [PMID 28515276]; MCCC2 (BioGRID) [PMID 28515276]; MCM3 (BioGRID) [PMID 28515276]; MCM5 (BioGRID) [PMID 28515276]; MCMBP (BioGRID) [PMID 28515276]; MDH1 (BioGRID) [PMID 28515276]; MED4 (BioGRID) [PMID 24981860].
PIH1D1 interacts with MEMO1 (BioGRID) [PMID 28515276]; METAP2 (BioGRID) [PMID 28515276]; MFAP1 (IntAct/BioGRID) [PMID 32296183]; MFN2 (BioGRID) [PMID 32877691]; MIA2 (BioGRID) [PMID 28515276]; MIF (BioGRID) [PMID 28515276]; MISP (IntAct/BioGRID) [PMID 32296183]; MKS1 (IntAct/BioGRID) [PMID 26638075]; MPHOSPH9 (IntAct) [PMID 24656813]; MSH2 (BioGRID) [PMID 28515276]; MSN (BioGRID) [PMID 28515276]; MTAP (BioGRID) [PMID 28515276]; MTCH2 (BioGRID) [PMID 28515276]; MTHFD1 (BioGRID) [PMID 28515276]; MTHFD1L (BioGRID) [PMID 28515276]; MTOR (IntAct/BioGRID) [PMID 24036451]; MTPN (BioGRID) [PMID 28515276]; MYH9 (BioGRID) [PMID 28515276]; MYL12A (BioGRID) [PMID 28515276]; MYL6 (BioGRID) [PMID 28515276]; MYO3B (IntAct/BioGRID) [PMID 32707033]; MYZAP (BioGRID) [PMID 24981860, 26186194, 28514442, 33961781]; NAA40 (BioGRID) [PMID 33916271]; NADK2 (BioGRID) [PMID 28515276]; NAP1L4 (BioGRID) [PMID 28515276].
PIH1D1 interacts with NAXE (BioGRID) [PMID 28515276]; NCKAP1 (BioGRID) [PMID 28515276]; NCL (BioGRID) [PMID 28515276]; NDUFA8 (BioGRID) [PMID 28515276]; NDUFA9 (BioGRID) [PMID 28515276]; NEK8 (IntAct/BioGRID) [PMID 26638075]; NHP2 (BioGRID) [PMID 28515276]; NME1 (BioGRID) [PMID 28515276]; NME2 (BioGRID) [PMID 28515276]; NONO (BioGRID) [PMID 28515276]; NOP2 (BioGRID) [PMID 28515276]; NOP58 (IntAct/BioGRID) [PMID 17636026, 35271311]; NOSIP (BioGRID) [PMID 28515276]; NPHP1 (IntAct/BioGRID) [PMID 26638075]; NPHP4 (IntAct/BioGRID) [PMID 26638075]; NPM1 (BioGRID) [PMID 28515276]; NPM3 (BioGRID) [PMID 28515276]; NRDC (BioGRID) [PMID 28515276]; NSUN2 (BioGRID) [PMID 28515276]; NUBP1 (BioGRID) [PMID 28515276]; NUBP2 (BioGRID) [PMID 28515276]; NUDC (BioGRID) [PMID 28515276]; NUDT21 (BioGRID) [PMID 28515276]; NUP155 (BioGRID) [PMID 28515276]; NXF1 (BioGRID) [PMID 22658674].
PIH1D1 interacts with OFD1 (IntAct/BioGRID) [PMID 26638075]; OGFR (BioGRID) [PMID 28515276]; OGT (BioGRID) [PMID 28515276]; ONECUT1 (BIND) [PMID 14988562]; OPA1 (BioGRID) [PMID 28515276]; OSBPL8 (BioGRID) [PMID 28515276]; PA2G4 (BioGRID) [PMID 28515276]; PABPC1 (BioGRID) [PMID 28515276]; PABPC4 (BioGRID) [PMID 28515276]; PAICS (BioGRID) [PMID 28515276]; PALLD (BioGRID) [PMID 28515276]; PALM2AKAP2 (BioGRID) [PMID 22863883]; PARD6A (IntAct/BioGRID) [PMID 14676191]; PARD6B (HPRD) [PMID 14676191]; PARK7 (BioGRID) [PMID 28515276]; PARP1 (BioGRID) [PMID 28515276]; PCBP1 (BioGRID) [PMID 28515276]; PCBP2 (BioGRID) [PMID 28515276]; PCMT1 (BioGRID) [PMID 28515276]; PCYT1A (BioGRID) [PMID 28515276]; PDCD6 (BioGRID) [PMID 28515276]; PDCD6IP (BioGRID) [PMID 28515276]; PDIA3 (BioGRID) [PMID 28515276]; PDIA6 (BioGRID) [PMID 28515276]; PDRG1 (IntAct/BioGRID/HPRD) [PMID 14676191, 24981860, 26186194, 28514442, 31738558, 33961781].
PIH1D1 interacts with PEF1 (BioGRID) [PMID 28515276]; PELO (BioGRID) [PMID 28515276]; PFAS (BioGRID) [PMID 28515276]; PFDN2 (BioGRID) [PMID 24981860, 31738558, 33961781]; PFDN6 (BioGRID) [PMID 24981860, 31738558, 33961781]; PFKP (BioGRID) [PMID 28515276]; PFN1 (BioGRID) [PMID 28515276]; PFN2 (BioGRID) [PMID 28515276]; PGAM5 (BioGRID) [PMID 28515276]; PGK1 (BioGRID) [PMID 28515276]; PGLS (BioGRID) [PMID 28515276]; PHB1 (BioGRID) [PMID 28515276]; PHB2 (BioGRID) [PMID 28515276]; PHF8 (IntAct) [PMID 24656813]; PHGDH (BioGRID) [PMID 28515276]; PHLPP1 (BioGRID) [PMID 33397691]; PKM (BioGRID) [PMID 28515276]; PKN3 (IntAct/BioGRID) [PMID 32707033]; PLD2 (BioGRID) [PMID 35007762]; PLEC (BioGRID) [PMID 28515276]; PLEKHN1 (IntAct/BioGRID) [PMID 32296183]; PLIN3 (BioGRID) [PMID 28515276]; PLPBP (BioGRID) [PMID 28515276]; PLS3 (BioGRID) [PMID 28515276]; PNISR (IntAct) [PMID 24656813].
PIH1D1 interacts with POLDIP2 (BioGRID) [PMID 28515276]; POLR1A (IntAct/BioGRID) [PMID 24981860, 26186194, 26496610, 28514442, 33961781]; POLR1B (BioGRID) [PMID 24981860]; POLR1C (BioGRID) [PMID 24981860, 35271311]; POLR1D (BioGRID) [PMID 24981860, 35271311]; POLR1E (BioGRID) [PMID 24981860]; POLR1G (BioGRID) [PMID 24981860]; POLR1H (BioGRID) [PMID 24981860]; POLR2A (IntAct/BioGRID) [PMID 24656813, 24981860, 26186194, 28514442, 28515276, 33961781 and 1 more]; POLR2B (IntAct/BioGRID) [PMID 24981860, 28514442, 28515276, 33961781, 35271311]; POLR2C (IntAct/BioGRID) [PMID 24656813, 24981860, 26186194, 28514442, 28515276, 33961781]; POLR2D (IntAct/BioGRID) [PMID 24981860, 26186194, 28514442, 28515276, 33961781]; POLR2E (IntAct/BioGRID) [PMID 24981860, 26186194, 28514442, 28515276, 31738558, 33961781 and 1 more]; POLR2F (BioGRID) [PMID 24981860, 26186194]; POLR2G (IntAct/BioGRID) [PMID 24981860, 26186194, 28514442, 28515276, 33961781]; POLR2H (BioGRID) [PMID 24981860, 28515276, 35271311]; POLR2I (IntAct/BioGRID) [PMID 24981860, 26186194, 28514442, 28515276, 33961781]; POLR2J (IntAct/BioGRID) [PMID 24981860, 26186194, 28514442, 28515276, 33961781, 35271311]; POLR2K (BioGRID) [PMID 24981860]; POLR2L (IntAct/BioGRID) [PMID 24981860, 26186194, 28514442, 33961781]; POLR2M (IntAct/BioGRID) [PMID 24656813, 24981860, 26186194, 28514442, 33961781]; POLR3A (IntAct/BioGRID) [PMID 24981860, 26186194, 28514442, 33961781]; POLR3B (IntAct/BioGRID) [PMID 24981860, 26186194, 28514442, 33961781]; POLR3D (IntAct/BioGRID) [PMID 24981860, 26186194, 28514442, 33961781]; POLR3E (IntAct/BioGRID) [PMID 24981860, 26186194, 26496610, 28514442, 33961781].
PIH1D1 interacts with POLR3H (BioGRID) [PMID 24981860]; POLR3K (IntAct/BioGRID) [PMID 24981860, 26186194, 28514442, 33961781]; POP1 (BioGRID) [PMID 28515276]; PPA1 (BioGRID) [PMID 28515276]; PPEF2 (IntAct/BioGRID) [PMID 27880917]; PPIA (BioGRID) [PMID 28515276]; PPIB (BioGRID) [PMID 28515276]; PPM1G (BioGRID) [PMID 28515276]; PPP1CA (IntAct/BioGRID) [PMID 26186194, 27173435, 27880917, 28330616, 28514442, 31738558 and 1 more]; PPP1CB (IntAct/BioGRID) [PMID 26496610]; PPP1CC (IntAct/BioGRID) [PMID 24366813, 26186194, 26496610, 28514442, 30344098, 33961781]; PPP1R3A (BioGRID) [PMID 24366813]; PPP1R7 (IntAct/BioGRID) [PMID 27173435]; PPP2CA (BioGRID) [PMID 28515276]; PPP2R2A (BioGRID) [PMID 28515276]; PPP6R1 (BioGRID) [PMID 28515276]; PRDX1 (BioGRID) [PMID 28515276]; PRDX2 (BioGRID) [PMID 28515276]; PRDX3 (BioGRID) [PMID 28515276]; PRDX4 (BioGRID) [PMID 28515276]; PRDX6 (BioGRID) [PMID 28515276]; PRKACG (IntAct/BioGRID) [PMID 32707033]; PRKCI (HPRD) [PMID 14676191]; PRKCZ (HPRD) [PMID 14676191]; PRKDC (BioGRID) [PMID 28515276].
PIH1D1 interacts with PRMT1 (BioGRID) [PMID 28515276]; PRMT5 (BioGRID) [PMID 28515276]; PRPF6 (BioGRID) [PMID 28515276]; PRPF8 (BioGRID) [PMID 28515276, 34079125]; PRPS1 (BioGRID) [PMID 28515276]; PSMA1 (BioGRID) [PMID 28515276]; PSMA4 (BioGRID) [PMID 28515276]; PSMA7 (BioGRID) [PMID 28515276]; PSMB5 (BioGRID) [PMID 28515276]; PSMD1 (BioGRID) [PMID 28515276]; PSMD10 (BioGRID) [PMID 28515276]; PSMD2 (BioGRID) [PMID 28515276]; PSMD4 (IntAct) [PMID 24656813]; PSME1 (BioGRID) [PMID 28515276]; PSME2 (BioGRID) [PMID 28515276]; PSME3 (BioGRID) [PMID 28515276]; PTBP1 (BioGRID) [PMID 28515276]; PTGES3 (BioGRID) [PMID 28515276, 35271311]; PTPN11 (BioGRID) [PMID 28515276]; PYCR1 (BioGRID) [PMID 28515276]; QARS1 (BioGRID) [PMID 28515276]; RAB14 (BioGRID) [PMID 28515276]; RACK1 (BioGRID) [PMID 28515276]; RAD50 (BioGRID) [PMID 28515276]; RAN (BioGRID) [PMID 28515276].
PIH1D1 interacts with RANBP2 (BioGRID) [PMID 28515276]; RARA (BioGRID) [PMID 28515276]; RARS1 (BioGRID) [PMID 28515276]; RBPMS (IntAct/BioGRID) [PMID 25416956]; RCC2 (BioGRID) [PMID 28515276]; RCOR3 (IntAct/BioGRID) [PMID 32296183]; RECQL (BioGRID) [PMID 28515276]; RECQL4 (BioGRID) [PMID 29229926]; RICTOR (BioGRID) [PMID 35973513]; RIGI (BioGRID) [PMID 32513696]; RNF43 (BioGRID) [PMID 35676246]; RNPEP (BioGRID) [PMID 28515276]; RPAP2 (IntAct/BioGRID) [PMID 17643375, 24656813, 24981860, 26186194, 28514442, 28515276 and 3 more]; RPAP3 (IntAct/BioGRID/HPRD) [PMID 14676191, 17643375, 19450687, 21078300, 22939629, 24656813 and 11 more]; RPL10 (BioGRID) [PMID 28515276]; RPL10A (BioGRID) [PMID 28515276]; RPL11 (BioGRID) [PMID 28515276]; RPL12 (BioGRID) [PMID 28515276]; RPL13 (BioGRID) [PMID 28515276]; RPL13A (BioGRID) [PMID 28515276]; RPL14 (BioGRID) [PMID 28515276]; RPL15 (BioGRID) [PMID 28515276]; RPL17 (BioGRID) [PMID 28515276]; RPL18 (BioGRID) [PMID 28515276]; RPL18A (BioGRID) [PMID 28515276].
PIH1D1 interacts with RPL19 (BioGRID) [PMID 28515276]; RPL21 (BioGRID) [PMID 28515276]; RPL22 (BioGRID) [PMID 28515276]; RPL23 (BioGRID) [PMID 28515276]; RPL23A (BioGRID) [PMID 28515276]; RPL24 (BioGRID) [PMID 28515276]; RPL26 (BioGRID) [PMID 28515276]; RPL27 (BioGRID) [PMID 28515276]; RPL27A (BioGRID) [PMID 28515276]; RPL28 (BioGRID) [PMID 28515276]; RPL3 (BioGRID) [PMID 28515276]; RPL30 (BioGRID) [PMID 28515276]; RPL31 (BioGRID) [PMID 28515276]; RPL32 (BioGRID) [PMID 28515276]; RPL35A (BioGRID) [PMID 28515276]; RPL36 (BioGRID) [PMID 28515276]; RPL38 (BioGRID) [PMID 28515276]; RPL4 (BioGRID) [PMID 28515276]; RPL5 (BioGRID) [PMID 28515276]; RPL6 (BioGRID) [PMID 28515276]; RPL7 (IntAct/BioGRID) [PMID 24656813, 28515276]; RPL7A (BioGRID) [PMID 28515276]; RPL8 (BioGRID) [PMID 28515276]; RPL9 (BioGRID) [PMID 28515276]; RPL9P7 (BioGRID) [PMID 28515276].
PIH1D1 interacts with RPL9P8 (BioGRID) [PMID 28515276]; RPLP0 (BioGRID) [PMID 28515276]; RPLP1 (BioGRID) [PMID 28515276]; RPLP2 (BioGRID) [PMID 28515276]; RPRD1A (BioGRID) [PMID 24981860]; RPRD1B (BioGRID) [PMID 24981860]; RPRD2 (BioGRID) [PMID 24981860]; RPS10 (BioGRID) [PMID 28515276]; RPS11 (BioGRID) [PMID 28515276]; RPS12 (BioGRID) [PMID 28515276]; RPS13 (BioGRID) [PMID 28515276]; RPS14 (BioGRID) [PMID 28515276]; RPS15 (BioGRID) [PMID 28515276]; RPS15A (BioGRID) [PMID 28515276]; RPS16 (BioGRID) [PMID 28515276]; RPS17 (BioGRID) [PMID 28515276]; RPS18 (BioGRID) [PMID 28515276]; RPS19 (BioGRID) [PMID 28515276]; RPS2 (BioGRID) [PMID 28515276]; RPS20 (BioGRID) [PMID 28515276]; RPS21 (BioGRID) [PMID 28515276]; RPS23 (BioGRID) [PMID 28515276]; RPS24 (BioGRID) [PMID 28515276]; RPS25 (BioGRID) [PMID 28515276]; RPS26 (BioGRID) [PMID 28515276].
PIH1D1 interacts with RPS27 (BioGRID) [PMID 28515276]; RPS27A (BioGRID) [PMID 28515276]; RPS28 (BioGRID) [PMID 28515276]; RPS3 (BioGRID) [PMID 28515276]; RPS3A (BioGRID) [PMID 28515276]; RPS4X (BioGRID) [PMID 28515276]; RPS5 (BioGRID) [PMID 28515276]; RPS6 (BioGRID) [PMID 28515276]; RPS7 (BioGRID) [PMID 28515276]; RPS8 (BioGRID) [PMID 28515276]; RPS9 (BioGRID) [PMID 28515276]; RPSA (BioGRID) [PMID 28515276]; RPTOR (IntAct/BioGRID) [PMID 24036451]; RRM1 (BioGRID) [PMID 28515276]; RRP12 (BioGRID) [PMID 28515276]; RTF2 (BioGRID) [PMID 28515276]; RTRAF (BioGRID) [PMID 28515276]; RUVBL1 (IntAct/BioGRID) [PMID 17636026, 17643375, 20371770, 24656813, 25404746, 26186194 and 5 more]; RUVBL2 (IntAct/BioGRID) [PMID 17636026, 17643375, 24656813, 25404746, 26186194, 26711270 and 5 more]; SBF2 (BioGRID) [PMID 25659891]; SCNM1 (IntAct/BioGRID) [PMID 32296183]; SDCBP (BioGRID) [PMID 28515276]; SDHA (BioGRID) [PMID 28515276]; SDHB (BioGRID) [PMID 28515276]; SEC13 (BioGRID) [PMID 28515276].
PIH1D1 interacts with SEC16A (IntAct/BioGRID) [PMID 26496610, 28515276]; SEC23A (BioGRID) [PMID 28515276]; SEC23B (BioGRID) [PMID 28515276]; SEC24A (BioGRID) [PMID 28515276]; SEC24C (BioGRID) [PMID 28515276]; SEC31A (BioGRID) [PMID 28515276]; SEPTIN1 (IntAct/BioGRID) [PMID 32296183]; SEPTIN9 (BioGRID) [PMID 28515276]; SERBP1 (BioGRID) [PMID 28515276]; SERPINB1 (BioGRID) [PMID 28515276]; SERPINB6 (BioGRID) [PMID 28515276]; SERPINH1 (BioGRID) [PMID 28515276]; SET (BioGRID) [PMID 28515276]; SF3A1 (BioGRID) [PMID 28515276]; SF3B1 (BioGRID) [PMID 28515276]; SF3B3 (BioGRID) [PMID 28515276]; SFN (BioGRID) [PMID 28515276]; SFPQ (BioGRID) [PMID 28515276]; SHC1 (BioGRID) [PMID 28515276]; SIAH1 (BioGRID) [PMID 28515276]; SIRT5 (BioGRID) [PMID 28515276]; SKIC8 (BioGRID) [PMID 28515276]; SKP1 (BioGRID) [PMID 28515276]; SLC25A1 (BioGRID) [PMID 28515276]; SLC25A10 (BioGRID) [PMID 28515276].
PIH1D1 interacts with SLC25A3 (BioGRID) [PMID 28515276]; SLC25A5 (BioGRID) [PMID 28515276]; SLC25A6 (BioGRID) [PMID 28515276]; SLC3A2 (BioGRID) [PMID 28515276]; SLC7A5 (BioGRID) [PMID 28515276]; SMAP1 (BioGRID) [PMID 28515276]; SMARCD1 (IntAct/BioGRID) [PMID 32296183]; SMC1A (BioGRID) [PMID 28515276]; SMC4 (BioGRID) [PMID 28515276]; SND1 (BioGRID) [PMID 28515276]; SNRNP200 (BioGRID) [PMID 28515276]; SNRPA1 (BioGRID) [PMID 28515276]; SNRPD1 (BioGRID) [PMID 28515276]; SNRPD2 (BioGRID) [PMID 28515276]; SNRPD3 (BioGRID) [PMID 28515276]; SNRPN (BioGRID) [PMID 28515276]; SNU13 (BioGRID) [PMID 28515276]; SNX27 (BioGRID) [PMID 34315543]; SPR (BioGRID) [PMID 28515276]; SPTBN1 (BioGRID) [PMID 28515276]; SRP14 (BioGRID) [PMID 28515276]; SRPK1 (BioGRID) [PMID 28515276]; SRRM2 (BioGRID) [PMID 28515276]; SRRT (BioGRID) [PMID 28515276]; SRSF3 (BioGRID) [PMID 28515276].
PIH1D1 interacts with SRSF5 (BioGRID) [PMID 28515276]; SSBP1 (BioGRID) [PMID 28515276]; SSR4 (BioGRID) [PMID 28515276]; STARD7 (BioGRID) [PMID 28515276]; STAT3 (BioGRID) [PMID 28515276]; STIP1 (BioGRID) [PMID 28515276]; STK4 (IntAct) [PMID 23386615]; STRAP (BioGRID) [PMID 28515276]; SUB1 (BioGRID) [PMID 28515276]; SUGT1 (HPRD) [PMID 14676191]; SUPT6H (IntAct/BioGRID) [PMID 26186194, 28514442, 28515276, 33961781]; SWSAP1 (IntAct) [PMID 31665741]; SYNCRIP (BioGRID) [PMID 28515276]; TACC2 (BioGRID) [PMID 28515276]; TAGLN2 (BioGRID) [PMID 28515276]; TARBP1 (BioGRID) [PMID 28515276]; TBC1D7 (BioGRID) [PMID 28515276]; TCAF1 (BioGRID) [PMID 28515276]; TCOF1 (BioGRID) [PMID 28515276]; TCP1 (BioGRID) [PMID 28515276]; TELO2 (IntAct/BioGRID) [PMID 22863883, 24656813]; TFG (BioGRID) [PMID 28515276]; THOP1 (BioGRID) [PMID 28515276]; TIGAR (BioGRID) [PMID 28515276]; TIPARP (BioGRID) [PMID 35439318].
PIH1D1 interacts with TK1 (BioGRID) [PMID 28515276]; TKT (BioGRID) [PMID 28515276]; TMEM33 (BioGRID) [PMID 28515276]; TNRC6B (BioGRID) [PMID 28515276]; TNS4 (IntAct/BioGRID) [PMID 32296183]; TPI1 (BioGRID) [PMID 28515276]; TPM3 (BioGRID) [PMID 28515276]; TPM4 (BioGRID) [PMID 28515276]; TPTE (BioGRID) [PMID 27432908]; TRIM28 (BioGRID) [PMID 28515276]; TRIM67 (BioGRID) [PMID 36215168]; TRIP12 (IntAct) [PMID 24656813]; TRIP13 (BioGRID) [PMID 28515276]; TRIP6 (BioGRID) [PMID 28515276]; TRMT112 (BioGRID) [PMID 28515276]; TSC1 (BioGRID/HPRD) [PMID 14676191, 28515276, 28561026]; TSC2 (BioGRID) [PMID 28515276]; TSC22D4 (IntAct/BioGRID/HPRD) [PMID 16189514, 25416956]; TSR1 (BioGRID) [PMID 28515276]; TTI1 (IntAct/BioGRID) [PMID 20371770, 20801936, 22863883]; TTI2 (IntAct/BioGRID) [PMID 20801936]; TUBA1B (BioGRID) [PMID 28515276]; TUBA1C (BioGRID) [PMID 28515276]; TUBA4A (BioGRID) [PMID 34079125]; TUBB (BioGRID) [PMID 28515276].
PIH1D1 interacts with TUBB4B (BioGRID) [PMID 28515276]; TXLNA (BioGRID) [PMID 28515276]; TXN (BioGRID) [PMID 28515276]; TXNDC12 (BioGRID) [PMID 28515276]; TXNDC17 (BioGRID) [PMID 28515276]; TXNDC5 (BioGRID) [PMID 28515276]; TXNL1 (BioGRID) [PMID 28515276]; TYK2 (BioGRID) [PMID 26186194]; UBA1 (BioGRID) [PMID 28515276]; UBA6 (BioGRID) [PMID 28515276]; UBAP2L (BioGRID) [PMID 28515276]; UBE2D3 (BioGRID) [PMID 28515276]; UBE2L3 (BioGRID) [PMID 28515276]; UBE2N (BioGRID) [PMID 28515276]; UBR4 (BioGRID) [PMID 28515276]; UBR5 (IntAct) [PMID 24656813]; UBXN1 (BioGRID) [PMID 28515276]; UCK2 (BioGRID) [PMID 28515276]; UGGT1 (BioGRID) [PMID 28515276]; URI1 (IntAct/BioGRID) [PMID 23667685, 24656813, 24981860, 26186194, 27780869, 28514442 and 3 more]; USO1 (BioGRID) [PMID 28515276]; USP24 (BioGRID) [PMID 28515276]; USP5 (BioGRID) [PMID 28515276]; USP7 (BioGRID) [PMID 28515276]; UXT (IntAct/BioGRID) [PMID 24981860, 26186194, 28514442, 31738558, 33961781].
PIH1D1 interacts with VARS1 (BioGRID) [PMID 28515276]; VCP (BioGRID) [PMID 28515276]; VDAC1 (BioGRID) [PMID 28515276]; VDAC2 (BioGRID) [PMID 28515276]; WDTC1 (BioGRID) [PMID 37689310]; WWP2 (BioGRID) [PMID 31048545]; XPO1 (BioGRID) [PMID 26673895, 28515276]; XPOT (BioGRID) [PMID 28515276]; XRCC5 (BioGRID) [PMID 28515276]; XRCC6 (BioGRID) [PMID 28515276]; YBX1 (BioGRID) [PMID 28515276]; YBX3 (BioGRID) [PMID 28515276]; YRDC (BioGRID) [PMID 28515276]; YWHAE (BioGRID) [PMID 28515276]; YWHAG (BioGRID) [PMID 28515276]; YWHAQ (BioGRID) [PMID 28515276]; YWHAZ (BioGRID) [PMID 28515276]; ZC3HAV1L (BioGRID) [PMID 28515276]; ZNHIT2 (BioGRID) [PMID 28561026]; ZRANB1 (BioGRID) [PMID 33853758, 35944360].
PIH1D1 is in a complex with RPAP3 (IntAct) [PMID 14681455, 29662061, 31738558]; RUVBL1 (IntAct) [PMID 14681455, 29662061, 31738558]; RUVBL2 (IntAct) [PMID 14681455, 29662061, 31738558].